Organism: Homo sapiens
Source: DSigDB
Evidence: PubChem bioassay activity

Targets (5):
- AR (androgen receptor): Potency 24.5412 uM; Potency 68.5896 uM
- HSPB1 (heat shock protein family B (small) member 1): Ratio Potency (uM) 23.6173 uM
- NFE2L2 (NFE2 like bZIP transcription factor 2): Ratio Potency (uM) 6.85896 uM
- PPARD (peroxisome proliferator activated receptor delta): Potency 15.4845 uM
- PPARG (peroxisome proliferator activated receptor gamma): Ratio Potency (uM) 50.8819 uM; Potency 54.941 uM

Compound: TETRABUTYLTIN
